Organism: Mus musculus
Source: Mouse Genome Informatics, Mammalian Phenotype annotations of single-gene genotypes

Genes whose perturbation gives this phenotype (12):
- Agbl4 (ATP/GTP binding protein-like 4): Agbl4<Tn(pb-Act-RFP)1.080115015-HRAZhu>/Agbl4<Tn(pb-Act-RFP)1.080115015-HRAZhu> PMID:26829768
- Agbl5 (ATP/GTP binding protein-like 5): Agbl5<em1Zfa>/Agbl5<em1Zfa> PMID:26829768
- Aim2 (absent in melanoma 2): Aim2<Gt(CSG445)Byg>/Aim2<Gt(CSG445)Byg> PMID:20351692
- Cgas (cyclic GMP-AMP synthase): Cgas<tm1d(EUCOMM)Hmgu>/Cgas<tm1d(EUCOMM)Hmgu> PMID:24284630
- Ifnar1 (interferon (alpha and beta) receptor 1): Ifnar1<tm1Agt>/Ifnar1<tm1Agt> PMID:16123129
- Ifnb1 (interferon beta 1, fibroblast): Ifnb1<tm1Acgp>/Ifnb1<tm1Acgp> PMID:10708458
- Ifngr1 (interferon gamma receptor 1): Ifngr1<tm1Agt>/Ifngr1<tm1Agt> PMID:16123129
- Il6 (interleukin 6): Il6<tm1Kopf>/Il6<tm1Kopf> PMID:8127368
- Irf1 (interferon regulatory factor 1): Irf1<tm1Cwe>/Irf1<tm1Cwe> PMID:16123129
- Lta (lymphotoxin A): Lta/Tnf<tm1Eug>/Lta/Tnf<tm1Eug> PMID:8671586
- Pik3cg (phosphatidylinositol-4,5-bisphosphate 3-kinase catalytic subunit gamma): Pik3cg<tm1Dwu>/Pik3cg<tm1Dwu> PMID:18250413
- Tnf (tumor necrosis factor): Lta/Tnf<tm1Eug>/Lta/Tnf<tm1Eug> PMID:8671586

Further genes annotated to more specific terms (3):
Il15 Tlr4 Zcchc3

Phenotype: increased susceptibility to Poxviridae infection
increase in the likelihood that an organism will develop ill effects from infection with a Poxviridae virus or from components of or toxins produced by a Poxviridae virus
Identifier: MP:0020928
Parent terms: is a increased susceptibility to viral infection; is a abnormal susceptibility to Poxviridae infection
Child terms with annotated genes: increased susceptibility to Poxviridae infection induced morbidity/mortality (6)
